# cellular response to water deprivation

Organism: Mus musculus
Source: Gene Ontology annotations
Aspect: biological process
Evidence codes: IDA direct assay; IEA electronic annotation; ISO sequence orthology

Any process that results in a change in state or activity of a cell (in terms of movement, secretion, enzyme production, gene expression, etc.) as a result of deprivation of water.

Genes annotated directly (3):
- Aqp2 (aquaporin 2): acts upstream of or within, IDA (occurs in metanephros) PMID:10191086 | involved in, ISO
- Avpr1a (arginine vasopressin receptor 1A): involved in, IEA
- Sipa1 (signal-induced proliferation associated gene 1): involved in, ISO

Identifier: GO:0042631
Synonyms: cellular response to drought
Parent terms: is a response to water deprivation; is a cellular response to stress; is a cellular response to water stimulus
